generation of catalytic spliceosome for first transesterification step
Saccharomyces cerevisiae S288C, Gene Ontology annotations

Formation of a catalytic spliceosome complex ready to perform the first splicing reaction. This occurs by an ATP-dependent conformational change of the pre-catalytic spliceosome.

Identifier: GO:0000349
Synonyms: formation of catalytic spliceosome for first transesterification step
Parent terms: is a protein-RNA complex assembly; part of spliceosomal conformational changes to generate catalytic conformation
Aspect: biological process
Evidence codes: IBA biological aspect of ancestor; IDA direct assay; IEA electronic annotation; IGI genetic interaction; IMP mutant phenotype

Genes annotated directly (9):
- SPP382 (mRNA splicing protein SPP382): involved in, IMP PMID:16945917
- YJU2 (mRNA splicing protein YJU2): involved in, IDA PMID:17515604; IDA PMID:23438600; IEA
- CWC24 (U2-type spliceosomal complex subunit CWC24): involved in, IMP PMID:22535589
- SPP381 (U4/U6-U5 snRNP complex subunit SPP381): involved in, IGI with PRP38 PMID:9858581
- IST3 (U2 snRNP complex subunit IST3): involved in, IMP PMID:11287609
- PRP2 (DEAH-box RNA-dependent ATPase PRP2): involved in, IDA PMID:8943336
- SYF1 (mRNA splicing protein SYF1): involved in, IDA PMID:19617314; IBA
- SNU114 (U5 snRNP GTPase SNU114): involved in, IGI with BRR2 PMID:15911574; IGI with PRP8 PMID:15911574; IGI with SAD1 PMID:15911574; IGI with SUB2 PMID:15911574; 6 more
- PRP19 (E3 ubiquitin-protein ligase PRP19): involved in, IMP PMID:12970570
